# TG(20:4(8Z,11Z,14Z,17Z)/20:4(5Z,8Z,11Z,14Z)/o-18:0)

Organism: Homo sapiens
Source: Harmonizome dataset HMDB Metabolites of Enzymes
Set type: metabolite
Association: protein-metabolite associations by manual literature curation
Measurement: association by literature curation

Genes (34):
APOA1, APOA4, APOA5, APOB, APOC3, APOE, CD36, CEL, CES1, CETP, CPT1A, CPT1B, CPT2, DGAT1, DGAT2, LIPA, LIPC, LIPE, LIPF, LIPG, LPL, MGLL, MOGAT1, MOGAT2, MOGAT3,
MTTP, P4HB, PLB1, PNLIP, PNLIPRP1, PNLIPRP2, PNPLA3, PNPLA4, SLC27A1

Link: http://www.hmdb.ca/metabolites/HMDB55635
